Aneurysm
Homo sapiens, Enrichr library DisGeNET

Set type: genes associated with a disease
Resource: https://www.disgenet.org

Genes (151):
ATM MMRN1 PADI4 TGFB1 GZMB KLF4 MARS1 PRF1 PKD2 CHI3L1 SERPINE1 GORASP1 TNFRSF11B CASP1 TIMP1 SELE SAMHD1 VEGFA PTEN CASP3 NOTCH1 CDH5 MAS1 MMP2 BTG3
FCGR3B IFT88 RIPK3 LDLR PTPRC FAM167A ELN STAT1 MPRIP ACVRL1 SMAD2 MMP3 SOX17 HEXIM1 ATP7A TP53 SLC3A2 AGTR1 SMAD3 ITPKC RAC1 NLRP3 RBBP8 CST3 LCN2
SERPINA1 IL1B ENG HESX1 TNF CD34 MIR146A DYM BGN ANGPT2 PPP1R1A IFNG DHX40 ACSM3 MPO IL18R1 WNK1 FN1 PECAM1 MIR29A APOE SLC33A1 PROK2 FADD FBN1
PKD1 RETN CCL3 VIS1 EBI3 ACE2 AAAS VPS51 VIM MIP MMP8 LTBP4 HP CD68 ACTA2 TIMP3 NOS3 DCN LEP RCAN1 MMP14 AGT SYT1 ACE VHL
FGF2 PKP2 MMP12 CDKN2B-AS1 CXCL8 CDKN2B MMP1 MICE ANGPT1 ALOX5 ADA2 NKX2-5 REN MIR21 CXCR3 AKT1 IL6 CRP MT-CO2 LRP1 COL1A1 TJP1 PLAU NPPA TGFA
TIMP2 COL3A1 CCL2 RENBP MEFV RELA BLK COL1A2 TLR4 EFEMP2 PLG APP PGR-AS1 MIR221 TGFBR2 HTN1 FBLN5 MMP9 IL10 KLF5 VCAM1 OCLN IL17A NR3C2 LOX
TM7SF2
